Organism: Homo sapiens
Source: Enrichr library PFOCR Pathways 2023
Set type: genes read from a pathway figure of a published paper
Resource: https://pfocr.wikipathways.org/

Genes (22):
- ABHD8 (abhydrolase domain containing 8)
- ARMC9 (armadillo repeat containing 9)
- ATXN7 (ataxin 7)
- BST2 (bone marrow stromal cell antigen 2)
- CMPK2 (cytidine/uridine monophosphate kinase 2)
- CRIP2 (cysteine rich protein 2)
- FRMD3 (FERM domain containing 3)
- GTPBP3 (GTP binding protein 3, mitochondrial)
- HDHD2 (haloacid dehalogenase like hydrolase domain containing 2)
- HMGB1 (high mobility group box 1)
- IFI44 (interferon induced protein 44)
- LOXL2 (lysyl oxidase like 2)
- LRWD1 (leucine rich repeats and WD repeat domain containing 1)
- MCM8 (minichromosome maintenance 8 homologous recombination repair factor)
- MIB2 (MIB E3 ubiquitin protein ligase 2)
- MTOR (mechanistic target of rapamycin kinase)
- MVB12A (multivesicular body subunit 12A)
- NF1 (neurofibromin 1)
- PGLS (6-phosphogluconolactonase)
- RNF144A (ring finger protein 144A)
- RSAD2 (radical S-adenosyl methionine domain containing 2)
- SLC27A1 (solute carrier family 27 member 1)

Gene list: PMC7661519 F4
Study: PMC7661519
